# Endometrial Neoplasms

Organism: Homo sapiens
Source: Harmonizome dataset CTD Gene-Disease Associations
Set type: disease
Association: gene-disease associations by manual literature curation
Measurement: association by literature curation

Genes (1276):
HOXA11, HOXA10, SRD5A2, DCN, PGR, TSPYL2, SRSF10, ZEB1, AKR1B1, HSD17B2, PAWR, SPOP, CHFR, AKR1B10, SULT2B1, MAP3K4, TP53, MIR200C, VEGFA, EZH2, PLXNA3, CHD4, CDKN1C, MTHFR, FBXW7,
FGFR2, CXCL8, BIRC5, TNFSF10, AKR1C1, EP300, RNF43, CCL2, SUZ12, AKR1C3, CDH1, NFE2L2, ABCC9, MLH3, PTEN, STAR, JAZF1, CYP11A1, ESR2, ESR1, SEMA3B, SEMA3F, POLD1, SOCS3, IGF1R,
MSH6, ARID1A, PCNA, IGFBP4, IGFBP3, TOP2A, THBS1, CLU, CDKN1B, JUN, CDKN1A, TFF1, FSHB, NR1I2, MKI67, C3, FHL1, CKB, SOD2, MYC, KRT8, MYB, OLFML3, ELF3, STC2,
TNF, ZFP36L1, MUC1, MMP3, CCND1, WAS, CA12, STMN1, CCNB1, SLC22A5, TNC, RARA, BCL2L1, EGFR, TSC22D3, IER3, FAS, BCL2, CTSH, AREG, CCNA2, SGK1, CTSL, F3, RGS10,
ERBB3, CASP3, CDK2, GAS6, BAD, STAT1, LGALS3, VCAM1, RET, GSTP1, NOS3, RAD51, KRT19, TFPI, ABCC1, CDK1, COL6A3, MAPK3, TGFB3, ABCG2, ENC1, SERPINE1, FHL2, MAPK1, BTG1,
HMGB2, LHB, WNT4, IL6, SPP1, AKAP12, BIRC3, PDGFRA, NRP1, NRIP1, CYP1A1, IGFBP6, CDH2, BMP7, VDR, SESN1, MAP2K1, INHBA, IGF1, EPCAM, HSPB8, TAGLN, SMAD7, FN1, MAPK14,
LCN2, GREB1, ABCC3, MGMT, CHEK1, PDLIM3, AR, CAPN2, IGFBP5, VIM, CAV1, ACKR3, SPARC, RB1, RELA, CEBPB, FAM107A, ABCB1, SFRP2, TGFBR2, RBP1, MMP12, NEXN, CXCL12, NPM1,
TIMP3, S100A8, MAPK8, SLC7A5, MOK, POSTN, C1QA, FABP3, SMAD3, BUB1B, PIM1, IL1B, ECE2, TYMS, BCL3, AHNAK, CXCL5, CD52, XRCC5, BCAT1, SOCS1, GH1, ASNS, NFKB1, CASP7,
TYROBP, CFLAR, MAP3K8, COMT, IRS1, LTBP1, EGF, CCND3, GADD45A, CISH, WNT5A, ALCAM, GPX3, CITED2, TMT1A, NR3C1, LGALS1, TGFB1, CLDN7, MTHFD2, AURKA, FCER1G, SPSB1, CCN2, ATF3,
RBP4, NPY1R, COL1A1, CXCR4, IFNG, NECTIN1, AGR2, ERBB2, AKT1, GJA1, BMP4, TPM1, SPON1, PALLD, ID2, SLC3A2, CD14, GADD45G, DDIT4, SPHK1, TOP1, TPD52L1, RAB31, CTSD, ABCC5,
DYNLL1, MMP16, FOS, PDGFRB, COL1A2, HSP90AA1, ESRRA, MDK, CEBPD, STAT3, DKK1, CYP19A1, CTNNB1, COL4A1, SOCS2, KCNN4, LPL, PLAU, NCOA2, NUSAP1, KLF10, CA2, TIMP1, LMCD1, PDZK1,
SRM, PMP22, CASP8, LTF, ID3, FST, FADD, BAX, LCK, NFKBIA, BCL2L11, SCD5, TACC1, UNG, GHR, RRM2, CCN1, HNRNPAB, IGFBP2, IGF2, H1-2, ANXA1, APOD, KCTD12, HDAC1,
ENPP2, NCOA1, KLF4, ARHGDIA, G0S2, INSIG1, ATF5, BRCA1, CDC6, ALDOA, RBMS3, HSPA8, MMP2, MGP, MMP1, CENPA, EIF4EBP1, MAOA, CASP9, B2M, MCM2, MSMO1, EFHD1, BLNK, HSPA4L,
EGR3, LAMC2, H2AX, EVI2A, ADCY7, F7, OLFM1, TACSTD2, CYCS, XBP1, CYP3A4, EMP2, FBLN2, SLC31A1, TSC22D1, RACGAP1, CLDN4, IRF7, PROM1, CCL21, RASGRP1, TFAP2A, FSCN1, FCGR2A, GDF10,
NFKBIZ, PROS1, ISG15, HRAS, AQP3, HIF1A, CFD, FBN1, SFN, CYP1B1, PMAIP1, MMP9, FDFT1, CYP2C8, SLC1A3, TM4SF1, DUSP2, FABP4, IL1A, EFNA1, WWC1, PADI2, BCAR3, PDGFA, S100A9,
FOSL1, CFB, ASS1, NME1, H19, PCDH7, SRGN, NQO1, EMP1, PCK2, CDK4, WFDC2, HNRNPH1, SOX9, HSPA1A, PRKCD, HSPB1, GFI1, MFAP2, CASP1, AKT2, TP53INP1, CNN1, TMPO, CD68,
GJB2, CXCL10, HOXA1, LY6E, DUSP5, PLA2G4A, LDHA, EZR, TGFBI, OXTR, TUBB2B, CCNE1, ACTA2, DDIT3, KIT, AQP5, NR4A1, NELL2, CD24, PPIF, ASPH, IFITM1, TNFRSF11B, HSD11B2, CDC20,
MELK, GJB1, MT2A, FAM20C, TOX3, SATB1, BUB1, PRL, SCNN1A, CD38, MSH2, RBM24, APOB, CELSR2, PTGES, PROCR, SLIT1, FBLN1, CLDN3, BIRC2, IL4, REV3L, COL5A2, MYH10, DNMT1,
SERPINB2, IL12B, CRABP2, CYP27B1, PTPN13, TXNIP, EFEMP2, LTBP4, ANXA3, CCNB2, LPAR1, MGST1, KLF9, NNAT, PSAP, GPER1, PITPNC1, PPP1R2, TGFB2, RASA4, CD8B, CAT, KRT17, BHLHE40, GSN,
SLC1A2, ELOVL6, HSP90B1, CRABP1, KISS1, DEK, FOXO1, CYP2C9, COL11A1, SERPINE2, CXCL14, RUNX1, PARP1, AK4, THY1, GPX1, KRT23, MYOF, NUPR1, LYN, PLOD2, FGF9, XDH, UBE2C, CSF1R,
EGR1, FXYD3, RRAD, NDRG4, SRPX, FASLG, MCM6, EPB41L2, DOK1, TFRC, FZD5, DLK1, IGFBP1, HGF, GOT1, LEF1, BTG2, HMGCS1, IL4R, CDO1, SDC2, P4HA2, FAM107B, VCAN, XIAP,
IDI1, AURKB, IL15RA, F2R, OXT, BGLAP, GLB1, MTHFD1L, SYNJ2, FLT1, SDC1, KLK3, FKBP5, CD44, MDM2, TAP1, DKK3, FLNC, FMN2, ABCB4, STAT5A, NREP, RAD51AP1, ALOX5AP, UBE2L6,
NFE2L1, PPP2R2B, PRC1, MAF, SQSTM1, FASN, FAM110C, SPRR2A, EGR2, ADA, GBP2, TRAF4, CCL7, GLRX, SERPINB9, GLI1, NEDD9, TCF4, SOX4, CST3, TWIST1, ITPR3, MXI1, CAMK2N1, SPRR1A,
UPK1A, DES, GAL, PDIA4, MKNK2, CCN3, F2, ERBB4, STK39, HOXA9, MAP4K1, SLCO4C1, LMNB1, PFKFB3, CALR, HSD11B1, FADS1, CD83, MAP3K1, IFI30, CDCA7, ANK3, CSNK2A2, NAB2, CDA,
ATP2A2, HSPH1, BNIP3, CEBPA, PLA2G2A, KLF5, CD40, SLC24A3, CYP2E1, GPC1, DMBT1, SLIT2, FBN2, GLUL, HMOX1, TAT, HSPA5, EIF4E, PRKCB, NR1I3, HSPD1, KDR, SLC13A3, ITGB1, MEOX1,
HSPA2, ABCG1, MET, MTOR, EPO, GPNMB, PLPP3, TP53I3, EPHX1, ANXA2, BBC3, APEX1, ISYNA1, THBD, GSTT2, LAMC1, LDHB, BGN, PRKCA, GSR, TGFA, ANXA5, SAT1, ABCB11, LOXL2,
RAMP1, GFRA1, ATP6V1A, PIGA, TERT, DUSP6, NOS2, PHGDH, GSTO1, TRIM25, TAF9, PLEKHA2, GSTM1, ECH1, NCF2, SLC7A11, PTGS2, ACSL1, PSAT1, MAP2K6, CDKN2C, CDH11, UGT1A1, HSD17B4, EEIG1,
DEPTOR, RERG, DVL1, AK2, EFEMP1, ATP1B1, MCM5, TUBA4A, PPL, BDNF, FABP5, LAMB3, BTG3, GRB10, PLK4, MUC4, SDC3, RGL1, MLPH, PTP4A3, COL13A1, CDKN2B, COL3A1, VLDLR, KIF20A,
PLAT, GDF15, IL1RN, SLC2A4, SNRPD1, CDKN3, WDR4, WSB2, HSPA1B, DEPP1, LUM, SLC16A3, ISG20, TFF3, APOE, ACLY, OCIAD2, HOXD8, ME1, BAK1, SDF2L1, PLK2, CREB5, CD3G, AP1G1,
ALPL, FADS2, IL2, NCOA3, SULF2, KRT5, CSK, SMAD2, PTCH1, PLTP, CYP26B1, WNT7A, CDT1, CPE, PRSS23, OSMR, SRI, LIF, EPB41L4A, MCL1, GSK3B, MAPKAPK2, GEM, TUBB2A, S100P,
ADD3, ENO1, ATF2, SOD1, NPTX2, SHISA2, FCGRT, IL12A, IL7R, SLC25A4, INHBB, MPO, CYP1A2, IFRD1, ARG2, CTSB, NHERF1, PTMA, S100G, ID4, MATN2, LRIG1, SP1, GSTM3, ALDH1A1,
ADIPOQ, NAMPT, ODC1, HBP1, MAP2K3, ATF4, TNNI3, HPGD, RPA3, LPP, MATR3, FUCA1, CARD10, SLC40A1, SLC22A1, NR5A2, COL6A1, ALDH1A3, SLPI, HNRNPA2B1, NOTCH1, HSPE1, RPL6, AHR, PHLDA1,
ADAM19, DLX5, MAP7, ARHGEF2, ARL4C, ADAMTS9, KLF13, PLA2G10, TMEM144, ARPC3, KCNMA1, PHLDA2, DNAJB1, ICAM1, PTGER3, RCAN1, HMGB1, PRLR, FANCC, LYZ, PPP1R14A, KRT13, DBP, IFI6, ST14,
SMPDL3A, FRMD4A, CEACAM1, TK1, SLC16A1, IL15, EGLN3, RPS6KB1, SCUBE2, PLAC8, MIR34B, IRX2, TRAF5, HMGN3, PTPRE, AIFM1, MYH6, CD55, SOD3, ALAD, SLC1A5, DUSP4, FOXO3, SHBG, TMEM158,
MYL1, FNDC3B, KITLG, CP, SQLE, CYP17A1, SLC2A2, RORA, POU5F1, PTX3, PRDX2, TMEM54, ANKH, PTGS1, ITGA1, FKBP1B, CD53, B4GALT1, F13A1, ARID5B, ATXN3, ITGA5, MAPK9, NES, MCM7,
CD40LG, TJP1, LOX, RARB, SLC29A1, SPTBN1, LBP, FOLR1, ABCC4, KCNA5, DDX21, CYLD, SLC26A2, TNFRSF11A, RASL11B, CYP2B6, KPNA2, DHRS3, AOX1, GSTA2, JUND, OGFOD1, LNX1, C1QTNF6, ABCC2,
PKP2, RRS1, NCOA4, CTSK, MAD2L1, COX6A2, DACT1, TFAP2C, CLCA1, SNAI1, LTBR, CSE1L, L1CAM, TSPAN8, FKBP4, MT1A, RGS4, PBK, FCGR2B, TXNRD1, HSPA9, SIAH2, TSKU, RPS6KA2, NKX3-1,
ELOVL2, NID2, KCNK1, PDCD5, RCAN2, VWF, PRKDC, PDGFB, IGSF3, CBFA2T3, CILP, ALB, ARG1, PTGDS, TUBB3, XRCC6, STX3, HPCAL1, IL17RB, SEMA3C, NFATC3, RGS2, CTSC, KIF2C, CDC25C,
CASP6, HSD17B11, COTL1, TCF7L2, RBBP8, DLC1, SKAP2, PKM, BCL6, S100A10, TWF2, MDFIC, DYNC2LI1, BIN1, FUT8, ESRRG, CD4, RUNX3, APAF1, RHOU, PPARG, TGFBR3, GPX2, SRC, MMP7,
SELENBP1, PTK2, PTGER4, ADAMTS1, ADM, ITGA3, DSP, LRG1, SOX11, KDELR3, SNED1, DBNDD2, SYBU, PKIG, VASH1, ACAA2, CRIP1, CLDN5, THBS2, PCSK6, KRT14, FZD7, SCARB2, SLC2A1, SERPINC1,
SLC20A1, TGM2, CCNG1, TP53I11, SMPD1, CAMTA1, CLIC6, MFNG, DKK2, OSBPL10, H2BC21, PGPEP1, CRISPLD2, QSOX1, ELAVL1, IRS2, ID1, GATA3, STOM, PIK3R3, TOP2B, CFTR, IBSP, KAT2B, CYP3A5,
CCL5, CD36, MYLK, NFIL3, CLDN1, ANGPTL4, ARHGAP45, AMFR, DDX50, SHISA5, SERTAD4, HBG1, CXCR6, GLDC, CHI3L1, IL18, SLC30A1, SULT1A1, SERPINH1, MAP3K6, DNMT3A, RBPMS, CSF3, SRXN1, HADH,
RPS27L, KCNJ8, MARCKS, CDC42, GUSB, CSF1, EDN1, COL12A1, LXN, BSG, PDLIM1, KPNB1, CELF2, PPM1D, UCHL1, SLC22A3, MT3, AFP, LAD1, LRATD2, KAZN, HOXB6, RIPOR2, PRMT7, COMMD3,
SLC5A5, BRCA2, DPP4, ANP32A, SLCO2A1, BDH1, CD8A, PPP1R10, HPSE, CHEK2, PLD1, ENO2, CXCL9, FGF2, ERCC5, SERPINB5, EPOR, DST, SPON2, CXCL1, GAS1, QKI, LYPD1, CCNDBP1, PEG10,
LEP, TPI1, PSMB2, SLC27A1, TPD52, TMSB4X, NRBP1, EIF2AK2, IVNS1ABP, LAMA5, RAPGEFL1, FAM3D, TLL2, SREBF1, DHCR24, NUS1, ZBTB16, TRMT1, TIA1, SIPA1L2, S100A14, EBI3, TNFAIP8, ABHD11, STMN2,
EFNB3, CCNG2, CRYAB, CDC25B, ANKRD1, MMP13, PA2G4, DIABLO, MAP1A, CBX1, ST3GAL2, EPHA7, CDK14, GYPC, CAPN6, CCND2, LGALS3BP, CAPG, CYP24A1, S100A4, DUSP1, PLAUR, E2F1, PDE4B, SSH3,
TRIB3, CLCN4, SFRP1, PRSS8, GTSE1, IL13RA1, LAMP2, NR2F1, SHCBP1, RBBP4, ALOX12P2, BECN1, GAD1, MPZL2, GABRP, KCNJ16, WLS, ZIC1, PGRMC2, GOLM1, MAPT, TUBB, NOLC1, NR5A1, EEF1G,
NINJ1, SELENOP, HBB, ITGB5, XPC, ACTG2, POLA1, CALB1, WARS1, GATA2, ADORA2B, TCF21, PNKD, ATM, SCARA5, ANO1, ACTN2, SOSTDC1, LARP6, UBA7, CACNB3, LFNG, GSTA1, STC1, ERCC2,
MX1, RPS6KA3, MAL, TF, ZNF703, ZNF22, POR, NSUN7, HLA-DQB1, SERPINA3, WFDC1, CAMK2B, SMOX, HMGA2, PFDN5, CA4, HOMER2, BOP1, MLH1, ANGPT1, IPO4, GALT, PGLYRP1, LMNA, UCP2,
ACADVL, TNFSF9, HAS2, CKS1B, EBP, TMSB10, DIO2, SLC39A8, DEDD, SALL1, NPR2, JCHAIN, LMO4, HSP90AB1, PRTN3, MEN1, ZFP36, CNDP2, SLC44A4, RFTN1, ING1, TMOD1, ADH1A, TFPI2, COL5A1,
PAPSS2, DUSP10, BID, PNP, RND1, TACC3, TNFRSF12A, MBP, NOL3, PTTG1, PPP2CA, LINC00312, SSPOP, LTBP2, KDM4B, HELB, CSPG4, AP1S2, SPRR2D, GCH1, FGFR1, SLC2A3, DLGAP5, ALAS2, NR2F2,
NUCLEOLIN

Link: http://ctdbase.org/detail.go?type=disease&acc=MESH:D016889
